Organism: Homo sapiens
Source: Harmonizome dataset TargetScan Predicted Nonconserved microRNA Targets
Set type: microRNA
Association: target gene-microRNA associations predicted using nonconserved miRNA seed sequences
Measurement: association by computational motif search

Genes (380):
NPAT, FIGN, FSIP1, NTRK2, LIAS, EIF2AK2, SLCO3A1, ZNF814, CACNA2D4, SDCBP, HAUS5, OXCT1, MPP7, DCHS2, EYA1, ZNF627, WARS1, DCAF8L1, MEOX2, PPP1R26, FRY, ADGRG6, GUCY1A1, LAMB3, ZNF257,
PSMG4, ABHD12B, ZNF407, CCDC7, MAD2L1, FABP4, AGXT2, SLC10A7, UEVLD, ZFR, IL32, MRPS12, SELENOI, TMX1, SF3B1, MAPK14, CCSER1, TCP1, SPOCK1, RPAIN, VIP, RCL1, LRIT1, BACE1, CFAP184,
C4orf46, SLC17A6, TRMT9B, RSL24D1, BCL2, CASP8AP2, MFN2, SEC31B, ZNF280D, CCNL1, ZNHIT6, CLEC7A, MTHFD2, SCN1A, TCAF1, BMS1, CRISPLD1, SLC36A3, GSDME, SRXN1, TOLLIP, MMUT, TOR1A, ZNF181, ALPK2,
ZBTB41, GIMAP8, JCHAIN, NNT, NKX3-1, LYRM1, PAPOLB, FGFBP3, CDK5R1, FAM89A, DHRS9, MAGI1, ETFBKMT, BRAP, RPL37, PI15, CLHC1, CENPC, NECTIN1, RTL5, HDDC2, HSPA1L, IL20, SNRPD1, PEAK1,
GFI1, PPP2R1B, TANC1, B4GALT4, FCRL4, ABCA8, PPHLN1, STK17B, PDHA1, ZNF879, AASS, PHLDB2, KLF10, MCMDC2, REEP3, DR1, TEAD2, IMMP2L, EML4, KRT6B, GRAMD1C, PPTC7, ARL5A, DIP2A, SEC62,
TET2, SLC17A5, PLCG1, SPRR2G, ACTR8, PELI1, KBTBD2, LRP1B, DRAM1, KPLCE, RYK, CD34, SPATA6L, SUGP2, RCHY1, BUB3, CLN8, CEP44, HESX1, NXN, ZIC4, RADIL, MAGEC2, DISC1, ZXDC,
ZNF341, HUS1, KPNA1, TMEM132B, SLFN12, CFLAR, CXCL13, OTUD6B, SAE1, KLHL9, EWSR1, ZIC2, TRDN, SCRN3, HAS3, SIAE, COMMD3-BMI1, CYB561D1, HSFY1, SNCAIP, PLEKHM3, CSNK1G3, RFLNB, SEC13, HSFY2,
TMEM38B, BMI1, CNRIP1, PSMA8, ATP6V1E1, GPR107, SHPRH, ASPH, PLEKHB2, ZNF260, TWSG1, PCDH7, TRPV1, GOLIM4, U2SURP, PRIM2, ANKMY2, TMEM139, BICRA, C1orf185, SLC18B1, STPG1, NEK2, PSAPL1, PAK3,
OTUD1, TAF9B, DDC, HPSE, MGST3, MANBA, SAMTOR, ZNF529, RSAD2, HNRNPDL, ANO5, FBXO40, SLC25A40, SGPP1, TXLNB, PDE6A, PIGC, BORA, ARPC5, PCSK2, PHF20L1, MTPN, TSNAX, SUCO, FCHO2,
GNPTAB, ATOSA, GRM3, PSMF1, SPATA2, RCC1, DCAF12L2, INSIG1, CDH10, NXF1, SLITRK1, PKP1, MSH2, CDADC1, RFX2, GOLM2, LAMP2, CCNG2, C9, FAM168A, KCNA7, CMPK1, HNF4G, SEPTIN2, GPR65,
GSTCD, PATZ1, NSA2, ASB3, TM9SF3, VRK1, SEC24A, GDPD1, DDX31, DAPK1, NFE2L2, SFRP4, ARF1, CAVIN2, ICE2, CMKLR2, TMEM232, RNF125, TRIM4, DDX17, MFN1, BIRC8, RALGPS1, SLC38A7, KIFBP,
GALNT3, PPM1B, CPD, FLJ45513, LY75, TSGA10, GTF2E1, ODF2L, C2CD4A, SERTM1, ADNP2, LRIF1, MRAS, RASSF8, FGD1, HDAC4, ATP5PF, ZEB2, DMXL2, PDGFC, CD244, COG4, LEPROT, ANO1, COP1,
CPED1, EGLN3, DAAM1, SMOC2, AQP2, GLCCI1, NETO2, CPTP, SWAP70, KAT2B, C5orf63, KRT7, ANGPTL3, RRAGD, LINC02694, RBM5, TMEM178B, CCDC137, YEATS4, NCOA3, FZD2, COMMD8, VANGL1, ODF4, RESF1,
CACNA1B, CSGALNACT1, COL6A1, DOK5, ZNF263, MPPE1, TOMM20, CDKL3, TNKS2, CREBBP, HOXA4, EPSTI1, DNAH8, ELF3, ATP6AP2, PDK1, PRKD3, SEMG1, DLC1, GON7, KCNJ14, SLC19A1, GPRASP1, EXOG, BCL2L14,
NCKAP1, SYN2, KRR1, ZNF197, DLGAP2, CNTN5, DCLK1, UHMK1, SIK1, FIBIN, SIAH3, KCNV1, FAM81A, TEAD1, RPL31, GLO1, FN1, RAP1GDS1, ZNF398, SYNPR, GOLM1, AMOTL1, PIK3C2B, ALDH3A2, UBR3,
GRIK1, DDA1, XG, NFIL3, MRPL15

Gene set: hsa-miR-499-3p
Link: http://www.targetscan.org/cgi-bin/targetscan/vert_70/targetscan.cgi?mirg=hsa-miR-499-3p
